# LEUKOCYTE DISEASE

Organism: Homo sapiens
Source: Enrichr library Jensen DISEASES Experimental 2025
Set type: genes associated with a disease
Resource: http://diseases.jensenlab.org/

Genes (93):
ABCC1, ABHD13, ACTRT3, ANGPT2, AP1M1, APOBEC3D, APOBEC3F, APOBEC3G, APOBEC3H, ARFGEF2, ASB10, ATG5, C1R, C1RL, C1S, C6orf15, CBX7, CCDC169, CCDC71L, CCHCR1, CDCA7L, CDKN2A, CDKN2B, CEP120, CETP,
CHPF2, CLSTN3, CPNE2, CTNNB1, DCLK1, DNAH11, DNMT3A, DRC11L, DTNB, ELL2, EPS15L1, FA2H, FBRS, FTO, GBX1, GLG1, GLRX, HERPUD1, HMGXB4, HMOX1, JARID2, KLF2, LIG4, LRRC31, LRRC34,
LRRIQ4, MCM5, MCPH1, MED4, MLKL, MPRIP, MTAP, MYH11, MYNN, NLRC5, NUB1, NUDT15, PDGFB, PEX5, PHKG2, POT1, POU5F1, PRDM1, PREX1, PRR14, PSORS1C1, PSORS1C2, RBP5, RFWD3, RHOBTB3,
RNF40, RPGRIP1L, SMARCD3, SOHLH2, SP3, SP4, SRCAP, SUCLA2, TCF19, TMEM265, TNFRSF13B, TNFSF13B, TOM1, TRAK1, ULK4, WAC, ZNF629, ZNF689
